Organism: Homo sapiens
Source: ChEA3 tissue library, lung
Content: genes co-expressed with the factor in samples of this tissue

Co-expressed genes (300):
GALR1, PRDM5, CHRNA7, NXNL2, RP11-381O7.3, ZKSCAN3, KIF6, DRAXIN, ZNF670-ZNF695, ADGRG4, GOLGA6L22, TPM3P9, LRRC57, IGFL4, C8orf74, RILPL2, ZBTB8A, ZNF583, DYNAP, GADL1, ACSM2A, AP002962.1, PTCHD4, ANKRD20A3P, CCDC169,
LINC02898, CCDC122, RP11-9J18.1, RP5-1063M23.3, WDR17, CECR7, RP11-307A17.2, KCNB1, L2HGDH, SLC4A5, SRD5A1, UNC13C, EPPIN, ZNG1F, TBC1D32, POTEC, CA6, RP11-308D16.2, ZNF555, SLC22A25, CFAP69, ZNF506, RP11-47I22.4, EFCAB3, CCDC148,
UTS2B, ERVW-1, ACOT11, FAM47E, CYP46A1, SPATA6L, ALG11, ZNF562, RDH16, ZSCAN30, PCDHA4, CCDC30, AC008072.1, AL023806.1, ANKRD20A8P, ZNF519, RGSL1, TEX9, UNC80, ZNF480, LINC00680, GLIPR1L2, HTN1, EYS, ZC3H11D,
MYLK3, FBXO15, PATE4, ZNF471, LDHAL6CP, CCDC125, ZNF788P, TECRL, C4BPB, RP11-526A4.1, ANKLE1, HTRA4, STK33, RP11-749H20.3, CT476828.21, CT476828.5, INTU, SHC4, RP1-76C18.1, B4GALNT2, HLA-L, SULT1C5P, RP11-536C10.3, CCDC127, UGT8,
REDIC1, RP11-153M7.3, CAPS2, STK3, KCNK6, TTC34, ZNF493, GRIN2B, PUS7L, UGGT2, MTRFR, TMEM182, HTN3, OR4A14P, CPN2, FSIP2, FAM228B, DUX4L19, XKR9, RP11-74M13.4, KIAA1328, CYB5R4, DPY19L2P2, SULT1B1, MGAT4C,
WTIP, GSG1, FOXD4L5, SCART1, KATNAL2, MYORG, ZDHHC15, ZNF793, PACRGL, TMEM212, HERC2P4, PGM5P2, SPTLC3, ASB3, ATP10B, LRTM3, TBC1D29P, FRK, LCLAT1, ZNF585A, ZNF780A, EFCAB6, RP11-402K9.1, APOL4, MAB21L3,
CHP2, KPNA5, CFAP92, FAM241A, KLHL33, ASPA, SKINT1L, ANKRD20A19P, TCTN1, CYB5R5, MIPOL1, USHBP1, CHMP1B2P, MED9, CLN5, RPL3L, RP11-484L7.2, TPTEP1, LTO1, DUX4L26, CRYBB2P1, PGBD2, MTCO1P1, RP11-10O17.1, SPP2,
TSSC2, INO80C, ZNF37BP, ZNF280D, ORC4, KIAA2012, CDC27P1, CYP2E1, DNM1P51, CCDC144A, ABCC9, CMSS1, ZNF891, ADAMTSL3, FTO, NOPCHAP1, CYSLTR1, CES3, OPHN1, ADAM32, FGF13, ADH4, ATP9B, NEDD4, LRRTM4,
WDPCP, RASEF, FAM186A, AC010886.2, ALPK1, C4orf36, ANKRD30BP2, DELEC1, TBC1D8B, RGMA, BLOC1S6, TEX35, TPH2, ODF2L, ATP6V0A2, CT476828.20, RP11-646I6.3, FAM120C, TMEM45A, CTD-2554C21.2, REXO1L1P, FER, TCAF2, XRCC2, RP11-726G1.1,
ZNF844, AKR1B15, FAM221A, NIBAN3, ZNF529, ZNF429, SLC44A3-AS1, COL28A1, USH2A, GYG2P1, PPIP5K2, ABHD12B, C15orf40, SHISA9, CACNB4, PDZD9, PARP15, CCDC90B, SLC38A9, ABRAXAS1, DNAH8, ZNF585B, HELB, GTF2IP13, GNRHR2,
ROCK1P1, RP11-203I2.2, BBS5, RPAP2, CCDC158, FOXL2NB, HEMK2, SBF2, CFAP54, AC008565.1, OR11A1, PSMG4, STRC, RAD51D, CYP3A5, FGGY, MCF2L2, HUNK, C12orf60, NAPG, SLCO1A2, C2CD3, POLR1HASP, ANKRD36BP2, SERPINA10,
SHPRH, SMG1P7, HERC2P8, DCDC1, RP11-574M7.1, FAM135B, HERC2P5, RP11-192H23.4, USP33, CDH8, AC009299.4, ADCY2, HHLA1, TTC7B, RP11-504P24.3, ALG10B, TTC6, SRGAP1, ZNF813, ZNF705G, NME7, SLC35E3, RP1L1, MROH7, ZNF773

Transcription factor: ZNF717 (zinc finger protein 717)
